Organism: Homo sapiens
Source: SMPDB, Enrichment Map gene sets

Genes (22):
- MIOX (myo-inositol oxygenase)
- AMBRA1 (autophagy and beclin 1 regulator 1)
- INPP4A (inositol polyphosphate-4-phosphatase type I A)
- ISYNA1 (inositol-3-phosphate synthase 1)
- PIK3R4 (phosphoinositide-3-kinase regulatory subunit 4)
- INPP1 (inositol polyphosphate-1-phosphatase)
- PIK3C3 (phosphatidylinositol 3-kinase catalytic subunit type 3)
- PI4KA (phosphatidylinositol 4-kinase alpha)
- PTPMT1 (protein tyrosine phosphatase mitochondrial 1)
- IMPA1 (inositol monophosphatase 1)
- PLCD3 (phospholipase C delta 3)
- PIK3CA (phosphatidylinositol-4,5-bisphosphate 3-kinase catalytic subunit alpha)
- ITPKA (inositol-trisphosphate 3-kinase A)
- VAC14 (VAC14 component of PIKFYVE complex)
- INPP5J (inositol polyphosphate-5-phosphatase J)
- ITPK1 (inositol-tetrakisphosphate 1-kinase)
- IPMK (inositol polyphosphate multikinase)
- IPPK (inositol-pentakisphosphate 2-kinase)
- PIKFYVE (phosphoinositide kinase, FYVE-type zinc finger containing)
- FIG4 (FIG4 phosphoinositide 5-phosphatase)
- MINPP1 (multiple inositol-polyphosphate phosphatase 1)
- BECN1 (beclin 1)

Pathway: Inositol Metabolism
Identifier: SMP0000011
